Organism: Saccharomyces cerevisiae S288C
Source: Saccharomyces Genome Database phenotype annotations

Genes whose perturbation gives this phenotype (1):
- COB (cytochrome b): gain of function, classical genetics PMID:23951230

Phenotype: resistance to chemicals: increased (atovaquone)
Parent terms: is a resistance to chemicals: increased
